# altered tumor morphology

Organism: Mus musculus (genes given as human orthologs)
Source: Harmonizome dataset MPO Gene-Phenotype Associations
Set type: phenotype
Association: gene-phenotype associations from phenotyping studies of knockout mice
Measurement: association by various assays depending on phenotype

any structural anomaly of a given tumor type compared to controls (Mammalian Phenotype Ontology, MP_0003448)

Genes (92):
A4GNT, ACE, ADAM15, ADAMTS12, ANTXR1, ANXA1, APC, APOBEC3B, AR, ARHGEF4, ARL6IP5, B3GNT6, BUB1B, CCM2L, CCR2, CD226, CD248, CD44, CDKN2A, CXCL16, CXCR2, CYBB, CYGB, DOT1L, ETS2,
FBLN5, FOS, FZR1, GPR68, GZMA, GZMB, H19, H2AX, HCST, HPRT1, ICAM1, ID1, IDH2, IFNAR1, IFNB1, IL12RB2, IL1B, IL22RA2, IL6R, ITGB3, KIT, KLF10, KRAS, LATS1, MAP3K8,
MGAT5, MIR122, MMP1, MMP2, MMP9, MSH2, MSI2, MUC1, NF2, NRP1, PAQR3, PDCD1, PDCD1LG2, PGF, PLAU, PLCL1, PLD1, PLG, PLK3, POSTN, PPARGC1A, PRDX1, PRF1, PTGER1, PTGER2,
PTP4A3, RALGDS, RNF19B, RRAS2, S1PR2, SELL, SF1, SKIL, SPARC, STAG1, STARD13, TGM2, TICAM1, TNFSF10, TP53, TRIM27, TSC1

Link: http://www.informatics.jax.org/searches/Phat.cgi?id=MP:0003448
